microRNA set: GO0008092 cytoskeletal protein binding
Species: Mus musculus
Database: miEAA, miRWalk GO mature

microRNAs (25):
mmu-let-7b-5p mmu-miR-106a-5p mmu-miR-122-5p mmu-miR-124-3p mmu-miR-136-5p mmu-miR-149-5p mmu-miR-15a-5p mmu-miR-17-5p mmu-miR-181a-5p mmu-miR-19b-3p mmu-miR-20b-5p mmu-miR-223-3p mmu-miR-24-3p mmu-miR-26a-5p mmu-miR-297a-5p mmu-miR-301b-3p mmu-miR-30e-5p mmu-miR-324-3p mmu-miR-340-5p mmu-miR-34b-5p mmu-miR-425-5p mmu-miR-541-5p mmu-miR-7b-5p mmu-miR-9-5p mmu-miR-92a-3p
